# protein kinase C signaling

Organism: Macaca mulatta
Source: Gene Ontology annotations
Aspect: biological process
Evidence codes: IEA electronic annotation

A series of reactions, mediated by the intracellular serine/threonine kinase protein kinase C, which occurs as a result of a single trigger reaction or compound.

Genes annotated directly (3):
- PRKCA (protein kinase C alpha): involved in, IEA
- PRKCB (protein kinase C beta): involved in, IEA
- PRKCD (protein kinase C delta): involved in, IEA

Identifier: GO:0070528
Synonyms: PKC signal transduction; protein kinase C signal transduction
Parent terms: is a intracellular signal transduction
